# GO0009791 post embryonic development

Organism: Homo sapiens
Source: miEAA, miRWalk GO mature

microRNAs (126):
hsa-miR-128-3p hsa-miR-148a-3p hsa-miR-181c-5p hsa-miR-451a hsa-miR-449a hsa-miR-615-3p hsa-miR-204-5p hsa-miR-423-3p hsa-miR-34a-5p hsa-miR-215-5p hsa-miR-182-5p hsa-miR-205-5p hsa-miR-652-3p hsa-miR-29a-3p hsa-let-7c-5p hsa-miR-154-5p hsa-miR-136-5p hsa-let-7d hsa-let-7a-5p hsa-miR-196a-5p hsa-miR-374b-5p hsa-miR-130a-3p hsa-miR-1260b hsa-miR-335-5p hsa-miR-196b-5p
hsa-miR-455-3p hsa-miR-26b-5p hsa-miR-1226-3p hsa-miR-1-3p hsa-miR-155-5p hsa-miR-331-3p hsa-miR-199a-3p hsa-miR-195-5p hsa-miR-27b-3p hsa-miR-142-3p hsa-miR-324-5p hsa-miR-183-5p hsa-miR-93-5p hsa-miR-181b-5p hsa-miR-429 hsa-let-7d-5p hsa-miR-424-5p hsa-miR-15b-5p hsa-miR-19b-1-5p hsa-miR-7-5p hsa-miR-17-5p hsa-miR-200c-3p hsa-miR-31-5p hsa-miR-630 hsa-miR-24-2-5p
hsa-miR-107 hsa-miR-34b-5p hsa-miR-376a-3p hsa-miR-20a-5p hsa-miR-19a-3p hsa-miR-148b-3p hsa-miR-340-5p hsa-miR-194-5p hsa-miR-500a-3p hsa-miR-132-3p hsa-miR-181a-5p hsa-let-7e-5p hsa-miR-96-5p hsa-miR-21-5p hsa-miR-106b-5p hsa-miR-153-3p hsa-miR-122-5p hsa-miR-92a-3p hsa-miR-140-3p hsa-miR-32-5p hsa-miR-769-5p hsa-miR-19b-3p hsa-miR-505-3p hsa-miR-15a-5p hsa-miR-193a-5p
hsa-miR-30a-5p hsa-miR-125b-5p hsa-miR-18a-5p hsa-miR-365a-3p hsa-miR-222-3p hsa-miR-29b-3p hsa-miR-141-3p hsa-miR-101-3p hsa-miR-22-3p hsa-miR-34b-3p hsa-miR-103a-3p hsa-miR-16-5p hsa-miR-200a-3p hsa-miR-374a-5p hsa-miR-106a-5p hsa-miR-802 hsa-let-7b-5p hsa-miR-192-5p hsa-miR-130b-3p hsa-miR-212-3p hsa-miR-326 hsa-miR-29c-3p hsa-miR-499a-5p hsa-mir-31 hsa-miR-199a-5p
hsa-miR-425-5p hsa-miR-200b-3p hsa-miR-143-3p hsa-miR-562 hsa-miR-296-3p hsa-miR-30d-5p hsa-miR-590-3p hsa-miR-34c-5p hsa-miR-193a-3p hsa-miR-425-3p hsa-miR-296-5p hsa-miR-99a-5p hsa-miR-221-3p hsa-miR-186-5p hsa-miR-197-3p hsa-miR-375-3p hsa-miR-320c hsa-miR-484 hsa-miR-124-3p hsa-miR-98-5p hsa-miR-671-5p hsa-miR-181d-5p hsa-miR-320a-3p hsa-miR-184 hsa-miR-193b-3p
hsa-miR-519a-3p
